Organism: Homo sapiens
Source: Enrichr library DisGeNET
Set type: genes associated with a disease
Resource: https://www.disgenet.org

Genes (23):
CLP1, SLC25A12, SMG9, TWNK, NEXMIF, SHANK3, MECP2, SLC25A1, FOXG1, FLCN, GPR143, FMR1, AP3B2, MEF2C, ADSL, ALG13, CDKL5, UBA5, NALCN, GPHN, ARFGEF2, DEAF1, GFM1

Set: Poor eye contact
